microRNA set: regulation of cell migration involved in somitogenic axis elongation (GO:0090249)
Species: Mus musculus
Database: miEAA, GO Annotations indirect mature

microRNAs (1):
- mmu-miR-136-5p
